Phenotype: decreased rate of actomyosin contractile ring contraction
Species: Schizosaccharomyces pombe
Database: PomBase single-locus phenotype annotations
Description: A cellular process phenotype observed in the vegetative growth phase of the life cycle in which the rate, or speed, of actomyosin contractile ring contraction is decreased. Contractile ring contraction is the part of cytokinesis in which the actomyosin contractile ring constricts.
Identifier: FYPO:0001365
Synonyms: decreased rate of actomyosin contractile ring constriction; decreased rate of actomyosin contractile ring contraction during vegetative growth; decreased rate of contractile ring contraction; decreased rate of cytokinetic contractile ring contraction; decreased rate of mitotic actomyosin contractile ring contraction; decreased rate of mitotic contractile ring contraction
Parent terms: is a decreased rate of cytokinesis; is a abnormal actomyosin contractile ring contraction

Genes whose perturbation gives this phenotype (23):
- acp2 (F-actin-capping protein beta subunit acp2): acp2delta (deletion, microscopy) PMID:15743909
- act1 (actin): act1-REE (amino_acid_deletion_and_mutation, Not assayed or wild type, microscopy) PMID:41236477
- adf1 (cofilin): adf1-KMC (amino_acid_mutation, Not assayed or wild type, microscopy) PMID:16467379; adf1-1 (amino_acid_mutation, Not assayed or wild type, microscopy) PMID:16467379
- arp3 (ARP2/3 actin-organizing complex actin-related protein subunit Arp3): arp3-c1 (amino_acid_mutation, Not assayed or wild type, microscopy) PMID:16864655; arp3-c1 (amino_acid_mutation, Not assayed or wild type, microscopy) PMID:30709916
- bgs4 (cell wall and secondary septum 1,6 branched 1,3-beta-glucan synthase catalytic subunit Bgs4): bgs4+ (wild_type, Knockdown, microscopy) PMID:24165938
- cdc12 (cytokinetic formin Cdc12): cdc12delta503 (partial_amino_acid_deletion, Not assayed or wild type, microscopy) PMID:24127216; cdc12delta503 (partial_amino_acid_deletion, Not assayed or wild type, microscopy) PMID:30709916; cdc12-112 (amino_acid_mutation, Not assayed or wild type, microscopy) PMID:12214236; 3 more
- cdc15 (F-BAR domain protein Cdc15): cdc15deltaSH3 (partial_amino_acid_deletion, Not assayed or wild type, microscopy) PMID:19139265; cdc15-27D (amino_acid_mutation, Not assayed or wild type, microscopy) PMID:20603077; cdc15-K163E (amino_acid_mutation, Not assayed or wild type, microscopy) PMID:26702831; 5 more
- chs2 (chitin synthase-like protein 2): chs2delta (deletion, microscopy) PMID:16772338
- for3 (formin For3): for3delta (deletion, microscopy) PMID:24127216; for3delta (deletion, microscopy) PMID:32915139
- imp2 (F-BAR domain protein Imp2): imp2-17E (amino_acid_mutation, Knockdown, microscopy) PMID:34402513; imp2delta (deletion, microscopy) PMID:36287824
- mid1 (anillin-related medial ring protein Mid1): mid1-9A (amino_acid_mutation, Not assayed or wild type, microscopy) PMID:30853434; mid1delta (deletion, microscopy) PMID:33496728
- myo1 (myosin I myo1): myo1delta (deletion, microscopy) PMID:16864655
- myo2 (myosin II heavy chain myo2): myo2-E1 (amino_acid_mutation, Not assayed or wild type, microscopy) PMID:20110347; myo2-E1 (amino_acid_mutation, Not assayed or wild type, microscopy) PMID:34613787; myo2-E1 (amino_acid_mutation, Not assayed or wild type, microscopy) PMID:26092938; 1 more
- myp2 (Myo3-like myosin II heavy chain myp2): myp2-R694C (amino_acid_mutation, Not assayed or wild type, microscopy) PMID:26092938; myp2delta (deletion, microscopy) PMID:16772338; myp2delta (deletion, microscopy) PMID:33496728; 5 more
- naa25 (NatB N-acetyltransferase complex regulatory subunit Naa25): naa25delta (deletion, microscopy) PMID:33496728
- ppb1 (calcium-dependent serine/threonine protein phosphatase calcineurin catalytic subunit Ppb1): ppb1delta (deletion, microscopy) PMID:30332655; ppb1delta (deletion, microscopy) PMID:33357436
- pxl1 (paxillin-like protein Pxl1): pxl1delta (deletion, microscopy) PMID:18256290; pxl1delta (deletion, microscopy) PMID:18272786; pxl1-P18A+AxxA6 (amino_acid_mutation, Not assayed or wild type, microscopy) PMID:35108037; 1 more
- rga7 (Rho-type GTPase-activating protein Rga7): rga7delta (deletion, microscopy) PMID:25977474
- rlc1 (myosin II regulatory light chain Rlc1): rlc1-SA (amino_acid_mutation, Not assayed or wild type, cell growth assay) PMID:19570908
- rng2 (IQ motif containing GTPase activating protein): rng2-CykFdelta (partial_amino_acid_deletion, Not assayed or wild type, microscopy) PMID:38041816; rng2-D5 (amino_acid_mutation, Not assayed or wild type, microscopy) PMID:23615450
- sbg1 (actinomyosin ring linker protein Sbg1): sbg1+ (wild_type, Knockdown, microscopy) PMID:27898700
- sec3 (exocyst complex subunit Sec3): sec3-913 (amino_acid_mutation, Not assayed or wild type, microscopy) PMID:22891673
- wsp1 (actin assembly factor): wsp1delta (deletion, microscopy) PMID:16864655; wsp1delta (deletion, microscopy) PMID:12214236
